GO term: meiotic strand invasion
Species: Candida albicans SC5314
Database: Gene Ontology annotations
Description: The cell cycle process in which the nucleoprotein complex (composed of the broken single-strand DNA and the recombinase) searches and identifies a region of homology in intact duplex DNA. The broken single-strand DNA displaces the like strand and forms Watson-Crick base pairs with its complement, forming a duplex in which each strand is from one of the two recombining DNA molecules. This occurs during meiosis.
Identifier: GO:0000708
Parent terms: is a DNA strand invasion; is a meiosis I cell cycle process
Child terms with annotated genes: meiotic strand invasion involved in reciprocal meiotic recombination (2)
Aspect: biological process
Evidence codes: IEA electronic annotation

Genes annotated directly (1):
- RAD51 (recombinase): acts upstream of or within, IEA

Further genes annotated to more specific terms (2):
DLH1, CAALFM_C406150CA
